Organism: Homo sapiens
Source: GenCC gene-disease validity submissions

Genes (1):
- ADAR (adenosine deaminase RNA specific): definitive (autosomal recessive, ClinGen) PMID:23001123 PMID:24262145; definitive (autosomal dominant, ClinGen) PMID:12916015 PMID:18705826

Disease: ADAR-related type 1 interferonopathy
Identifier: MONDO:0700261
